Organism: Homo sapiens
Source: Enrichr library Rare Diseases AutoRIF Gene Lists
Set type: genes associated with a disease
Resource: https://amp.pharm.mssm.edu/geneshot/

Genes (73):
ABCC6, ACE, ACR, ADA, ADM, ADO, AFP, AGA, BCR, BRAF, C3, C4B, CD163, CD1A, CD209, CD34, CD36, CD4, CD5, CD68, CD79A, CEACAM5, CFP, CIC, COIL,
DRC1, EED, ENTPD1, FOXP3, G6PD, GALE, GAN, GCA, GLA, GLI1, HBA1, HLA-A, HLA-B, HLA-DRB1, HP, ICAM1, IDE, IL10, IL13, IL17C, ITCH, KY, LAT, LEPR, LIF,
LTA, LUM, MAL, MIF, MMP12, NAPB, NAT2, NODAL, NPS, OSCAR, PALM, PAM, PGM1, PLIN2, RAN, SCT, SLC2A1, SLC4A3, SMARCB1, SPP1, SRI, TNF, TTPA

Gene list: Granuloma annulare
